gga-miR-12250-3p
Gallus gallus, miRDB v6.0

Method: targets predicted by MirTarget, scored from 50 to 100; a score above 80 is most likely real

Predicted targets, score 80 to 90 (64):
API5, ARB2A, ASXL2, ATP9B, BRPF3, CACNB2, CARMIL1, CCNA1, CD44, CHCHD2, DMD, ESM1, EXD2, FGFR2, FKBP9, FRMD4B, GNB1, GPR63, IGDCC3, IL17C, IPO9, IRF5, KLHL1, LATS2, LOC101749460,
LOC769317, LOC772096, LRAT, LRRC55, LRRN1, LRRN4, LRTM2, MAN1B1, METTL7A, NBEA, NDST2, OGT, PAX9, PDPK1, PDXK, PICALM, PPP1R9A, PUDP, RABGAP1L, RAPGEF2, RHBDL3, RTN4RL1, SEH1L, SESN3, SLC6A17,
SLIT3, SPAST, TBC1D1, TENM1, THRB, TMEM230, TMEM254, TMPRSS6, TTC9, UBE3C, UBR2, UNC80, WDFY1, WDR37

Predicted targets, score 90 to 100 (19):
- CST3 (cystatin C)
- DACH1 (dachshund family transcription factor 1)
- IRF2BP2 (interferon regulatory factor 2 binding protein 2)
- KCND2 (potassium voltage-gated channel subfamily D member 2)
- KLHL4 (kelch like family member 4)
- LHX8 (LIM homeobox 8)
- MAP3K9 (mitogen-activated protein kinase kinase kinase 9)
- MIER3 (MIER family member 3)
- NFAT5 (nuclear factor of activated T-cells 5)
- PDLIM5 (PDZ and LIM domain 5)
- PHC3 (polyhomeotic homolog 3)
- PTPRM (protein tyrosine phosphatase, receptor type M)
- REST (RE1 silencing transcription factor)
- RNF38 (ring finger protein 38)
- SGK1 (serum/glucocorticoid regulated kinase 1)
- SLC1A2 (solute carrier family 1 member 2)
- SLC35A3 (solute carrier family 35 member A3)
- ST8SIA5 (ST8 alpha-N-acetyl-neuraminide alpha-2,8-sialyltransferase 5)
- TMTC2 (transmembrane and tetratricopeptide repeat containing 2)

Transcript models since retired from RefSeq, score 80 or more (43):
XM_003641852, XM_004937941, XM_004941481, XM_004949031, XM_015276304, XM_015276310, XM_015277389, XM_015278427, XM_015279600, XM_015280389, XM_015280480, XM_015281323, XM_015281325, XM_015281326, XM_015281920, XM_015281921, XM_015283993, XM_015284736, XM_015286990, XM_015286992, XM_015286994, XM_015286995, XM_015287320, XM_015287932, XM_015288542,
XM_015288544, XM_015288545, XM_015289967, XM_015290300, XM_015290301, XM_015290302, XM_015290457, XM_015290619, XM_015291659, XM_015292584, XM_015292585, XM_015292586, XM_015292588, XM_015293582, XM_015293586, XM_015294613, XM_420030, XM_421732
